Nipal3
Mus musculus, miEAA, miRTarBase mature

microRNAs (5):
mmu-miR-15a-5p, mmu-miR-19b-3p, mmu-miR-329-3p, mmu-miR-362-3p, mmu-miR-702-3p
